# TFEC (transcription factor EC)

Organism: Homo sapiens
Source: ChEA3 tissue library, muscle
Content: genes co-expressed with the factor in samples of this tissue

Co-expressed genes (300):
DTHD1, THEMIS, ZNF831, SLAMF7, CD84, CD200R1, TIGIT, PATL2, FAM135B, KMO, ANXA13, IPCEF1, ABCC13, ANKRD30A, ARHGAP15, TPK1, DOCK11P1, SIAH3, ST8SIA1, CYP2C9, ANKRD36BP2, RP11-203I2.2, ZNF519P1, ABC7-42418200C9.1, TBC1D32,
ELAVL4, EFCAB6, SULT1B1, BLOC1S6, IYD, MORC1, AC009541.1, FAM241A, OR11A1, SFT2D2, FOLH1, VN1R7P, BAGE2, MGAT4D, WDPCP, MIPOL1, TAT, CYSLTR1, TMCO5A, ITK, RP11-226E21.4, SAGE4P, SPTA1, TMEM45A, HSF5,
MORC4, GRAMD4P3, OPRM1, CDC27P3, CFAP69, ZC3H11D, OPHN1, SCML4, STPG2, FOXD4L5, KYNU, MS4A6A, ADAMTSL3, WDR87, TBC1D8B, ODF2L, ASTN2, KPNA5, CDC27P1, ZNF585B, FTO, RP11-407P18.1, ACSM2A, USP17L11, TDRD15,
GABRG1, KSR2, C4orf36, RBM47, ASB3, ANKRD20A3P, GS1-54N10.1, AC008565.1, ORC4, INTU, HAVCR2, CFAP54, HLA-DQA1, XKR4, AGXT2, APOL4, MTRFR, FSIP2, SEPTIN14, RP11-153M7.3, TMEM212, PCSK5, LDHAL6CP, TCAF2, HTN1,
PPIAL4G, SLC6A14, FRK, UTS2B, MAB21L3, PACRGL, FAM9B, RAB6C-AS1, MROH2B, ANKRD20A8P, MC2R, ATP9B, KLRD1, CCDC122, CYB5R4, OR4A14P, DNAH6, TRAPPC3L, CCDC169, SFTPB, KLHL6, RPAP2, GRIN2B, PARP15, NR1H5P,
AMER2, HAUS6P2, LAIR1, PHKBP1, SLFN12L, TCP10L3, RP11-189G24.2, CTD-2311M21.2, AC105342.1, REXO1L1P, ANKRD30BP2, AKR1B10P2, DELEC1, GRM5, PPP4R3C, LRRK1, PCDHA4, UGT8, CCDC73, ZDHHC15, MRE11P1, ROCK1P1, HHLA1, C1orf141, SLC13A1,
DNAH12, ST8SIA3, PIK3C2G, RP11-241F15.3, ZSCAN30, CSMD3, GABRG3, CYP46A1, ZNF788P, DLGAP2, F13B, CD96, RP11-342F21.1, FCRL5, RP11-313J2.1, SRD5A1, ATP5MGL, SLC15A1, MAP3K19, NXNL2, DCDC1, EYS, RP11-313I2.5, RP11-64D22.1, GNRHR2,
TMPRSS15, ATP10B, ABCA13, DSG4, SPATA6L, B4GALNT2, KLF8, IGFL4, FCRL3, KCNV1, ZNF37BP, FAM228B, CPB1, TESPA1, RP11-629F19.1, SEMG2, SLCO1A2, ZNF471, MTCO1P1, RNF17, ZNF670-ZNF695, RP11-749H20.3, NOPCHAP1, PON3, ZNF72BP,
POU2AF1, ZNF519, CCDC90B, REG1CP, RP11-574M7.1, XKR9, OR12D3, SULT1C5P, CLN5, PGBD2, EFHC1, GLIPR1L2, XRCC2, ACSM2B, LRTM3, IKZF3, RP3-428A13.1, CFHR5, RP11-536C10.3, MTCO3P39, FAM110D, OR4F17, KIAA1328, PLCZ1, SLC18A1,
CNGB3, POTEC, C2orf69P2, REL, CLDN16, STARD8, CYP27C1, GALR1, BOD1L2, HYDIN, CPN2, HTN3, ARHGAP42P5, ADGRF1, TEX9, DNTTIP2, CIBAR2, AP002962.1, RP11-526D8.7, SHISA9, UNC80, DNAH8, RP11-341D18.2, IGSF6, CCDC125,
OR4G1P, CALB1, CHP2, RGSL1, PATE4, RGR, AL023806.1, IQCF3, EPPIN, RP1-274L7.4, REDIC1, TOPAZ1, SLC9A4, SUCLG2P4, ADGRG4, RP11-308D16.2, SKINT1L, CD28, RP11-10O17.1, KCNJ15, IFNA6, CDH7, RAD51AP2, STK33, ADAM7,
HELB, INO80C, MGAT4C, ZC3H12D, RASEF, ICOS, TEX13C, ATXN3, PDE6A, SLC37A2, LCLAT1, GSTO2, ATP5F1AP10, RP11-460G11.2, CHIA, RNF125, SCD5, CCDC30, ADAM32, LANCL3, SLCO1B3, CRISP1, SSX6P, RP11-166J5.1, HERC2P8
